amidophosphoribosyltransferase activity
Caenorhabditis elegans, Gene Ontology annotations

Catalysis of the reaction: 5-phospho-beta-D-ribosylamine + L-glutamate + diphosphate = 5-phospho-alpha-D-ribose 1-diphosphate + L-glutamine + H2O.

Identifier: GO:0004044
Parent terms: is a pentosyltransferase activity
Aspect: molecular function
Evidence codes: IBA biological aspect of ancestor; IEA electronic annotation

Genes annotated directly (1):
- ppat-1 (Amidophosphoribosyltransferase): enables, IEA; IBA
